Set: NHLH1
Species: Homo sapiens
Database: Harmonizome dataset Pathway Commons Protein-Protein Interactions
Description: nescient helix loop helix 1. The helix-loop-helix (HLH) proteins are a family of putative transcription factors, some of which have been shown to play an important role in growth and development of a wide variety of tissues and species. Four members of this family have been clearly implicated in tumorigenesis via their involvement in chromosomal translocations in lymphoid tumors: MYC (MIM 190080), LYL1 (MIM 151440), E2A (MIM 147141), and SCL (MIM 187040).[supplied by OMIM, Nov 2002] (NCBI Entrez Gene Database, 4807)
Link: http://www.ncbi.nlm.nih.gov/gene/4807
Set type: interacting protein
Association: protein-protein associations from low-throughput or high-throughput protein-protein interaction data
Measurement: association by data aggregation

Genes (9):
CSRP3, ELAVL1, HIVEP1, INO80E, LMO1, LMO2, LMO4, PSME2, TCF3
